Organism: Mus musculus
Source: MSigDB 2026.2.Mm, GO biological process

Members (15):
Cask, Cd109, Ctsl, Efnb2, Eppk1, Fgfr2, Intu, Kdf1, Klf9, Med1, Ptprk, Sfn, Slurp1, Snai2, Vdr

Set: GOBP_NEGATIVE_REGULATION_OF_KERATINOCYTE_PROLIFERATION
negative regulation of keratinocyte proliferation
Exact source: GO:0010839
